Organism: Rattus norvegicus
Source: Gene Ontology annotations
Aspect: biological process
Evidence codes: IBA biological aspect of ancestor; IDA direct assay; IEA electronic annotation; IMP mutant phenotype; ISO sequence orthology; ISS sequence or structural similarity

Genes annotated directly (8):
- Podxl (podocalyxin-like): involved in, ISS; IBA; ISO
- Abl1 (ABL proto-oncogene 1, non-receptor tyrosine kinase): acts upstream of or within, ISO | involved in, IEA
- Abl2 (ABL proto-oncogene 2, non-receptor tyrosine kinase): acts upstream of or within, ISO | involved in, IEA
- Cdh1 (cadherin 1): involved in, IEA; ISO
- Gtpbp4 (GTP binding protein 4): involved in, ISS; ISO
- Pik3r1 (phosphoinositide-3-kinase regulatory subunit 1): involved in, IMP PMID:15530849
- Muc4 (mucin 4, cell surface associated): involved in, IDA PMID:9407114
- Jak2 (Janus kinase 2): involved in, IMP PMID:15530849

Genes annotated directly: acts upstream of or within, ISO (4):
- Tnr (tenascin R)
- Spint2 (serine peptidase inhibitor, Kunitz type, 2)
- Vegfa (vascular endothelial growth factor A)
- Epb41l5 (erythrocyte membrane protein band 4.1 like 5)

Genes annotated directly: involved in, ISO (5):
- B4galnt2 (beta-1,4-N-acetyl-galactosaminyl transferase 2)
- Jag1 (jagged canonical Notch ligand 1)
- Nf2 (NF2, moesin-ezrin-radixin like (MERLIN) tumor suppressor)
- Ptk2 (protein tyrosine kinase 2)
- Wnt1 (Wnt family member 1)

Further genes annotated to more specific terms (202):
Twsg1 Cbl Ceacam1 Prkg1 Hfe Fgl2 Marchf7 Epcam Bcl6 Ubash3b Fyn Ido1 Mir30b Zc3h12d C1qtnf1 Mir21 Mir181c Rc3h2 Ptpn2 Bmp2 RT1-Bb Pla2g2f Laptm5 Cd300a Pf4
Mad2l2 RT1-M3-1 Bmp6 Socs5 Tbx21 Nfkbid Dtx1 Tnfaip8l2 Cxcl12 Runx1 Btn2a2 Lag3 Cd69 Pla2g2a Swap70 Il4 Prkar1a Zfp703 Lax1 Pla2g5 Hlx Pde5a Shh Cebpb Gimap5
Ccm2l Ccl21 Ihh Sftpd Ripor2 Map2k1 Irf1 Apoa1 Crtam Alox12 Cd9 Clec4g Sh2b3 Mirlet7g Notch1 Gpnmb Rgcc Ndfip1 Mir125a Mir141 Il1rn Socs1 Gli3 Foxj1 Dapl1
Tgfb1 Lrrc32 Ascl2 Adtrp Gnrh1 Rag2 Loxl3 Myadm Cdsn Vsig4 Tnfsf4 Cbfb Akna Cd276 Zbtb7b Spn Ppara Pag1 Notch4 Ufl1 Tmem131l Foxp3 Cblb Vsir Pawr
Prdx2 RT1-A2 Anxa1 Tigit Bmp4 Kng2 Mdk Klf4 Vtcn1 Lilrb4 Tnfsf18 Mapk7 Hspb1 Btla Ptpn6 Arg1 Dlg1 Trpv4 Zc3h8 Mir27a Ifnl1 Akt1 Mir222 Ptpn11 Arg2
Cdkn2a Lgals5 Sdc4 Xcl1 Il4i1 Havcr2 Specc1l Tmx1 Nrarp Prkcd Sell Dlg5 Scgb1a1 Nexmif Itch Abca12 Socs6 Il10 Lgals1 Ifnb1 Erbb2 Ass1 Cd74 Adipoq Tarm1
Ildr2 Spi1 Glmn Pla2g2d Prnp Serpine2 Scrib Runx3 Casp3 Slc4a2 Stat5a Smad7 Pdcd1lg2 Peli1 Adamts18 Mir221 Il2 Zc3h12a Adora2a Ptpn22 Jak3 Ctsg RT1-Ba Mir146a Ctla4
Mir31 Ccl28 Cd274 Dusp22 RT1-Db1 Fgl1 Ppm1f Lgals9 Cd44 Dusp3 Rc3h1 Map2k5 Hmgb1 Tnfrsf21 Cd24 Skint2 Lgals3 Csk Tnfrsf14 Mia3 Wnk1 Ccl25 Il2ra Il20rb Mad1l1
Il4r Pdcd1

GO term: negative regulation of cell-cell adhesion
Any process that stops, prevents or reduces the rate or extent of cell adhesion to another cell.
Identifier: GO:0022408
Synonyms: down regulation of cell-cell adhesion; down-regulation of cell-cell adhesion; downregulation of cell-cell adhesion
Parent terms: is a negative regulation of cell adhesion; is a regulation of cell-cell adhesion
Regulates: negatively regulates cell-cell adhesion
Child terms with annotated genes: negative regulation of cell-cell adhesion mediated by integrin (2); negative regulation of homotypic cell-cell adhesion (15); negative regulation of heterotypic cell-cell adhesion (10); negative regulation of calcium-independent cell-cell adhesion (1); delamination (6); negative regulation of leukocyte cell-cell adhesion (166); negative regulation of cell-cell adhesion mediated by cadherin (10)
